# ZNF414 (zinc finger protein 414)

Organism: Homo sapiens
Source: ChEA3 tissue library, other lower GI
Content: genes co-expressed with the factor in samples of this tissue

Co-expressed genes (300):
MAP2K7, ATAD3A, SMG9, ARF5, RHBDD3, FAAP20, ATPAF2, TECR, PHPT1, IPO13, MVB12A, SLC25A11, PIAS4, RBM42, SF3A2, ALG3, SLIRP, NDUFS8, MRPS15, AKT1S1, PPDPF, RPS15, ATP5F1D, MAP1S, EIF3CL,
COX5B, NDUFA2, RPS28, FKBP2, BCKDK, DPM3, ELOB, SSR4, ZBTB7A, BLOC1S1, C8orf82, CINP, UQCRQ, MIF, ABHD14B, ZNHIT1, KRTCAP2, CISD3, ANAPC11, PDAP1, METTL26, POLR2L, FAM89B, NDUFS6, PQBP1,
TRAPPC1, COPE, ZFPL1, DGCR6L, MYL6B, OTUB1, TMEM219, TMEM208, AURKAIP1, ATP5MF, ABCF1, RPP21, SCAND1, COX4I1, RFX1, BANF1, NDUFA3, PA2G4, ROMO1, MRPS21, NDUFAF3, PLOD3, MICOS13, VPS28, NFIC,
CIDECP1, RPL36, DNAJC4, MRPS12, NPRL3, SF3B4, ZNF787, APRT, NOSIP, YIPF2, NDUFB2, HSD17B10, KDELR1, MRPL52, NDUFS5, UBL5, FAU, MRPL38, DDX41, MRPL34, DDA1, MRPL41, COPS6, HSPB1, PRR14,
NDUFA13, NDUFB4, SELENOH, APOBEC3C, TIMM13, CHCHD10, VKORC1, NDUFB11, ZNF574, EDF1, ATP5IF1, NAA38, LSM12, H2AJ, RFXANK, TXN2, RPL18, SELENOW, COX6B1, NELFE, MZT2B, NDUFB8, ATP6V1F, CSNK2B, PARK7,
FAM174C, ZNF3, RNASEH2C, TMA7, NDUFB9, NDUFA11, UQCR10, EIF3J, MRPS26, RABAC1, CUTA, SIVA1, TIMM10, ESS2, NDUFV3, PET100, COX6A1, TIMM8B, MED19, WBP1, NDUFA12, TBCA, TIMM22, BTF3, ZNF428,
IDH3G, UQCR11, FARSA, NDUFB7, SRP14, MRPL57, COMMD5, TMEM258, C19orf25, UQCC2, RPL36AL, COX7C, FAM234A, KXD1, MNT, RPL19, XRCC1, SH3BGRL3, PMF1, ARMC6, TOMM7, SYF2, DDT, POLR2I, TMEM223,
TSSC4, FMC1, TRAPPC3, COPS9, SEZ6L2, MGMT, C19orf53, NBDY, ZMAT5, SDR39U1, TAF6, DNLZ, UQCC3, G6PC3, SERF2, SHARPIN, MRPL55, RTL8A, UBXN1, NDUFB10, NDUFC1, UBA52, MRPL54, NABP2, TRAPPC5,
SNRPD3, S100A13, OST4, RNASEK, TRMT112, MRPL48, CCDC159, CCDC124, CTC-260F20.3, CIAO2B, DYNC2I2, EMX2, ATP5MJ, THAP7, COMMD4, HRAS, GFUS, SIL1, GPANK1, PSMB6, MED25, PTPMT1, MRPL53, CCDC51, MRPL27,
C11orf98, SAP18, WDR83, NME3, ZNF579, BORCS8, GNG5, MRPL20, C2orf68, BSCL2, MRPL2, POLR2J, WDR18, NMRAL1, SSBP3, C12orf57, XAB2, U2AF1, LAMTOR2, MRPS24, TCF25, IRF2BP1, DDX27, CIRSR, COX7A2,
IER5L, PTRHD1, MRPL40, WDR13, SNRPA, RRAS, BCL7C, LSM7, RPS21, CRELD2, PFDN2, MCRS1, TESK1, RAB13, PTCD1, UBXN11, SLC25A6, ARL3, STRA13, KIF22, OXLD1, JOSD2, GADD45GIP1, MIEN1, GTF2F1,
SSNA1, ZNF593, BRICD5, HIGD2A, NEDD8, SF3B6, DDX54, ZNF511, METRN, SCAMP4, TXNDC17, UXT, ERP29, PDRG1, SNRPD1, COX8A, THOC6, ATP5MG, CLPP, RPUSD3, CHCHD1, HCFC1R1, AIMP2, SNRPB2, CDK11B
